Gene set: lower limb hyperreflexia
Species: Homo sapiens
Database: Harmonizome dataset HPO Gene-Disease Associations
Link: http://compbio.charite.de/hpoweb/showterm?id=HP:0002395
Set type: phenotype
Association: gene-phenotype associations by mapping disease genes to disease phenotypes
Measurement: association by data aggregation

Genes (13):
- PDE8B (phosphodiesterase 8B)
- CYP2U1 (cytochrome P450 family 2 subfamily U member 1)
- GJB1 (gap junction protein beta 1)
- KDM5C (lysine demethylase 5C)
- TREX1 (three prime repair exonuclease 1)
- SLC33A1 (solute carrier family 33 member 1)
- DPM1 (dolichyl-phosphate mannosyltransferase subunit 1, catalytic)
- SUMF1 (sulfatase modifying factor 1)
- LARGE1 (LARGE xylosyl- and glucuronyltransferase 1)
- AFG3L2 (AFG3 like matrix AAA peptidase subunit 2)
- PSEN1 (presenilin 1)
- ST3GAL5 (ST3 beta-galactoside alpha-2,3-sialyltransferase 5)
- LBR (lamin B receptor)
